# TG(22:1(13Z)/20:0/20:4(8Z,11Z,14Z,17Z))

Organism: Homo sapiens
Source: Harmonizome dataset HMDB Metabolites of Enzymes
Set type: metabolite
Association: protein-metabolite associations by manual literature curation
Measurement: association by literature curation

Genes (34):
- CPT1B (carnitine palmitoyltransferase 1B)
- MTTP (microsomal triglyceride transfer protein)
- CEL (carboxyl ester lipase)
- PNPLA3 (patatin like domain 3, 1-acylglycerol-3-phosphate O-acyltransferase)
- DGAT1 (diacylglycerol O-acyltransferase 1)
- CPT1A (carnitine palmitoyltransferase 1A)
- LIPA (lipase A, lysosomal acid type)
- PNLIPRP1 (pancreatic lipase related protein 1)
- MOGAT2 (monoacylglycerol O-acyltransferase 2)
- CES1 (carboxylesterase 1)
- PNLIP (pancreatic lipase)
- APOA5 (apolipoprotein A5)
- DGAT2 (diacylglycerol O-acyltransferase 2)
- LIPG (lipase G, endothelial type)
- CD36 (CD36 molecule (CD36 blood group))
- LPL (lipoprotein lipase)
- PNPLA4 (patatin like domain 4, phospholipase and triacylglycerol lipase)
- APOE (apolipoprotein E)
- P4HB (prolyl 4-hydroxylase subunit beta)
- APOB (apolipoprotein B)
- LIPE (lipase E, hormone sensitive type)
- SLC27A1 (solute carrier family 27 member 1)
- MGLL (monoglyceride lipase)
- CPT2 (carnitine palmitoyltransferase 2)
- LIPF (lipase F, gastric type)
- CETP (cholesteryl ester transfer protein)
- MOGAT1 (monoacylglycerol O-acyltransferase 1)
- LIPC (lipase C, hepatic type)
- MOGAT3 (monoacylglycerol O-acyltransferase 3)
- PNLIPRP2 (pancreatic lipase related protein 2 (gene/pseudogene))
- APOC3 (apolipoprotein C3)
- APOA1 (apolipoprotein A1)
- PLB1 (phospholipase B1)
- APOA4 (apolipoprotein A4)

Link: http://www.hmdb.ca/metabolites/HMDB51488
